Gene list: transcription-coupled nucleotide-excision repair (GO:0006283)
Species: Saccharomyces cerevisiae
Database: YeastEnrichr library GO Biological Process 2018
Set type: genes annotated to a Gene Ontology biological process

Genes (11):
DEF1, HPR1, RAD26, RPB9, SAC3, SEN1, SSL2, SUB2, THO2, THP1, YRA1
